Organism: Homo sapiens
Source: Enrichr library GlyGen Glycosylated Proteins 2022
Set type: proteins carrying a glycan
Resource: https://www.glygen.org/

Genes (16):
LCAT, LTA, CD59, BACE1, CD2, VWF, IFNG, TFPI, PSAP, REN, EPO, ITGA5, NAGA, ITGB1, CD5, SELL

Gene set: G63889NK
